# PD231279

Organism: Homo sapiens
Source: Probes & Drugs

Targets (14):
- ALDH1A1 (aldehyde dehydrogenase 1 family member A1): biochemical pActivity 4.95
- BLM (BLM RecQ like helicase): biochemical pActivity 4.65
- ERVW-1 (endogenous retrovirus group W member 1, envelope): biochemical pActivity 5.01
- FFP: biochemical pActivity 5.4
- FTL (ferritin light chain): biochemical pActivity 4.55
- GAA (alpha glucosidase): biochemical pActivity 4.4
- KMT2A (lysine methyltransferase 2A): biochemical pActivity 5.0
- M1AAP: biochemical pActivity 4.53
- MAPT (microtubule associated protein tau): biochemical pActivity 4.7
- MEN1 (menin 1): biochemical pActivity 5.0
- POLB (DNA polymerase beta): biochemical pActivity 4.35
- PTPN11 (protein tyrosine phosphatase non-receptor type 11): biochemical pActivity 5.2
- RORC (RAR related orphan receptor C): biochemical pActivity 4.68
- SKA: biochemical pActivity 5.34
